Leukemialymphoblastic(MOLT-4)
Homo sapiens, Enrichr library Human Gene Atlas

Set type: genes expressed above or below average in a tissue or tissue sample
Resource: http://biogps.org/downloads/

Genes (118):
MUTYH, DPY19L2P2, PDSS1, SHQ1, SIX6, NOTCH1, OR13G1, STT3B, HJURP, STAT5A, ZNF518A, CHI3L2, LZTFL1, TRRAP, MGC5566, MAZ, NEIL3, KIF18B, LOC146909, MTF2, NR2C2AP, DDX11, SMO, RAD54L, H2AX,
SH2D1A, KNTC1, TTI2, MKI67, MAD2L1, RNASEH2B, CPNE1, CASP2, ZNF107, FAT1, PCIF1, SPATA25, ITGA9, EME1, SMARCD1, PHACTR1, MASP1, TMSB15B, ITM2A, BCL7A, CEP44, SMG9, FANCG, SF3A1, SOX4,
SMA4, TRBC1, CDT1, LDLRAD4, LIG3, COG1, CBX1, ILDR1, NINJ2, PLAGL2, DDAH2, ASF1B, RALY, OR6W1P, ALDH1A2, LSM4, FANCI, LOC387870, SMC2, TPX2, RFC1, MAVS, CDC25A, BRCA1, CNOT9,
MYO7B, ARID2, TOX, RFC5, LOC91431, ZNF512B, INSIG1, TCF3, PRR3, NFYA, CDC45, SEPHS1, TAF4, ZNF567, POLE, SLIT1, TCF7, CDCA5, KIF15, TBCD, UHRF1, SRSF6, TRIM24, IL27, UBR7,
NKAIN4, TTF1, NEMP1, ATAD2, MXD3, RCBTB2, SFT2D3, GTSE1, ADA, USH1G, DNTT, BAHCC1, LUC7L2, CHAF1A, TMSB15A, MAD2L2, CCNE2, ZNF93
